# histone H3 methyltransferase activity

Organism: Homo sapiens
Source: Gene Ontology annotations
Aspect: molecular function
Evidence codes: EXP inferred from experiment; IBA biological aspect of ancestor; IDA direct assay; IEA electronic annotation; ISS sequence or structural similarity; TAS traceable author statement

Catalysis of the reaction: S-adenosyl-L-methionine + a histone H3 = S-adenosyl-L-homocysteine + a methylated histone H3. Histone methylation generally occurs on either an arginine or a lysine residue.

Genes annotated directly (7):
- PRMT6 (protein arginine methyltransferase 6): enables, EXP PMID:19509293; EXP PMID:22777353; TAS
- PRMT2 (protein arginine methyltransferase 2): enables, ISS
- SETMAR (SET and mariner transposase domain methyltransferase): enables, IEA
- SETD7 (SET domain containing 7, histone lysine methyltransferase): enables, IDA PMID:16415881; IBA
- PRDM16 (PR/SET domain 16): enables, TAS; IEA
- MECOM (MDS1 and EVI1 complex locus): enables, TAS; IEA
- KDM6B (lysine demethylase 6B): enables, IEA

Genes annotated directly: enables, TAS (14):
DOT1L, SUV39H2, NSD2, SETD2, SETDB1, SMYD2, ASH1L, EZH2, SETD1B, SUV39H1, NSD1, PRMT5, SETDB2, NSD3

Shown not to apply (1):
- KMT2E (lysine methyltransferase 2E (inactive)): enables, IDA PMID:27812132

Further genes annotated to more specific terms (22):
SMYD3, PRDM2, SMYD5, KMT2C, WDR5, CARM1, PRDM7, SMYD1, KMT2B, PRDM8, METTL23, SETBP1, JARID2, PRDM9, SETD5, EZH1, SETD1A, KMT2D, SETD4, KMT2A, EHMT2, EHMT1

Identifier: GO:0140938
Synonyms: histone H3 methylase activity
Parent terms: is a histone methyltransferase activity
Child terms with annotated genes: histone H3K79 methyltransferase activity (1); histone H3R17 methyltransferase activity (2); histone H3K4 methyltransferase activity (18); histone H3K9 methyltransferase activity (13); histone H3K36 methyltransferase activity (11); histone H3K27 methyltransferase activity (6); histone H3R2 methyltransferase activity (2); histone H3R8 methyltransferase activity (1); histone H3K56 methyltransferase activity (1)
